Organism: Homo sapiens
Source: Enrichr library Jensen DISEASES Curated 2025
Set type: genes associated with a disease
Resource: http://diseases.jensenlab.org/

Genes (354):
SF3B4, ABCC9, SMARCAL1, MUC5B, PTPRC, IL1RN, ALDH1A2, TMEM38B, TBXT, ATP2C1, SLC2A10, HLA-DRB5, CD247, HLA-DRA, RTEL1, IKZF4, KCNJ6, PARN, LFNG, STAT3, EFNB1, XRCC5, SKI, COL1A1, IVD,
NLRP1, CA2, ADAMTSL2, COL11A2, SQSTM1, TLR5, FGFR1, RUNX1, SLC11A1, TWIST1, WDR35, LRP5, C4B, WDR19, PLOD1, IL6R, ANO5, TCF12, FKBP14, ADAMTS2, TNFSF4, ACAN, IFT140, TCIRG1, SLC39A13,
IL2, SPARC, TNFRSF11B, IL1B, WNT1, CTNNB1, C1R, TRIP11, FCGR2B, IRAK1, CCR6, HLA-DQA2, FLI1, TOLLIP, CD58, LIPE, HLA-DRB1, PHLDB1, NCF2, MIF, CD96, SLC4A2, ULBP3, FLNA, ZIC1,
ANTXR2, AKT2, IL11RA, SHOX, IL23R, PPIB, IFT172, LACC1, MYH3, XRCC6, IL6, MITF, CLCN7, GDF3, PDGFB, CCL2, GDF5, ADRA2A, COL12A1, IL2RA, FEV, TRAF3IP2, SAA2, KDELR2, B4GALT7,
ABCG2, TLR1, RUNX2, ETV4, COL9A1, FGFR3, TGFB1, EWSR1, ANKH, PRDX5, PTPN2, AGPAT2, NFKBIL1, SOST, ERBB3, RCAN1, NOTCH4, SOX9, MMP2, TLR3, BANK1, DKC1, KLRK1, RASGRP1, ZMPSTE24,
MSX2, TNF, ICOS, ANKRD55, IL6ST, HLA-DPB1, HLA-DQB1, SFTPC, POR, SP7, PCYT1A, CARD9, HLA-G, DNASE1, TTC21B, TINF2, TRAPPC2, MESD, TERT, MICA, LTK, MAP2K1, HLA-B, ELMOD2, PDCD1,
FCGR2A, COL5A2, TLR7, FBN1, MESP2, IL2RB, MMP9, AFF3, PRKCQ, FLNB, EVC2, CRP, STN1, POU3F1, DNASE1L3, ATP11A, POP1, GLI3, PLIN1, COL1A2, PXK, CTLA4, IL1R2, PRDM5, ANKRD11,
SFRP4, IL1A, CD28, ERF, IL17A, IL13, ZFP36L1, IL27, IRF5, PMS2, TAB2, TREX1, CR2, BSCL2, CEP120, CYP2R1, IFT80, GATA3, CRTAP, TRAF6, PRDM1, MEOX1, HLA-A, MAPT, P3H1,
HLA-DMB, ABCC6, PLOD2, IL21, ERAP1, NOTCH2, RIPPLY2, DLL3, RAB23, ABCB7, TTR, SAA1, SERPINF1, LTA, RAET1L, CSPP1, SNX10, AKAP13, TYK2, COL3A1, B3GALT6, EVC, HSPA1B, TRPV4, SEC24D,
CCDC134, ODAM, C4A, CYP27B1, DOT1L, TAGAP, SFTPA2, CARD14, TNFRSF14, FKBP10, SERPINH1, SPRED2, C5, DSE, P4HB, NOG, ALX4, AIRE, EXT1, CCN6, PPP3CA, IKZF3, COL2A1, PTGER4, SPG7,
C1S, CHST14, CCL21, COL9A2, MATN3, RECQL4, MEGF8, DPP9, GJA1, FGFR2, DYNC2H1, CHST3, IL1R1, IFITM5, TLE3, CAVIN1, MAP3K7, TGFBR2, STX17, DSP, PPARG, BLK, COL11A1, COL5A1, REL,
TENT5A, FAM13A, ITGB3, MBTPS2, LMNA, CAV1, TNFSF11, RBPJ, PLEKHM1, COMP, HES7, BTNL2, ERG, TBX6, ASPN, NOS3, FUS, ERAP2, CLEC16A, TGFBR1, APC, ARID5B, BMP1, IL16, PTPN22,
ABCA3, AEBP1, RIPK1, IFNG, TNFAIP3, TNFRSF11A, SFTPA1, ITGAM, ASXL1, IKBKG, CD5, IL4, PRPS1, CIDEC, COG4, MTHFR, TSBP1, HLA-DQA1, SLC2A9, GDF6, IRF8, FREM1, CD2, CD40, EXT2,
ZNF469, ETV1, CYP26B1, CREB3L1, HLA-DQB2, SLC26A2, CILP, PIP4K2C, PCNT, COL9A3, ASTN2, NCOA3, UBE2L3, OSTM1, SMAD6, IGF1R, STAT4, FAS, FLG, MCF2L, TRAF1, HLA-C, HPRT1, KIF5A, TNXB,
THBS2, PADI4, IL12B, ACVR1

Gene set: CONNECTIVE TISSUE DISEASE
